Organism: Canis lupus familiaris
Source: miRDB v6.0
Method: targets predicted by MirTarget, scored from 50 to 100; a score above 80 is most likely real

Predicted targets, score 80 to 90 (56):
AAK1 ANGPT4 C1H19orf18 CARHSP1 CBLN2 CCT6B CDKN1A CHST3 CORO2B CXCL14 DENND6A DNAJC13 DRAM2 DUOXA1 EMD ENPP6 ERN1 GMEB1 GPSM1 HMGN4 HOXB5 HOXB6 KCNB1 KCNN3 LIMS1
LOC475367 MIF4GD MRPS23 NEDD8 NOL12 NSRP1 ORAI1 PFKFB2 POU2F1 PPP1R9B PRR14L PSMF1 SACM1L SARM1 SH2D4B SLC23A2 SLC7A6 SPMAP1 SUMO1 TAF3 TATDN2 TBC1D10C TMEM92 TNS1 TRIM36
TRIM8 TXNL1 UBE2Q1 UNC119B UNC5B ZBTB4

Predicted targets, score 90 to 100 (9):
- AADAT (aminoadipate aminotransferase)
- JPH1 (junctophilin 1)
- LASP1 (LIM and SH3 protein 1)
- HNRNPH3 (heterogeneous nuclear ribonucleoprotein H3)
- LOC476416 (orphan sodium- and chloride-dependent neurotransmitter transporter NTT5-like)
- MGAT3 (beta-1,4-mannosyl-glycoprotein 4-beta-N-acetylglucosaminyltransferase)
- MARCHF8 (membrane associated ring-CH-type finger 8)
- PRR3 (proline rich 3)
- SYN1 (synapsin I)

Transcript models since retired from RefSeq, score 80 or more (87):
- XM_005632029
- XM_014108978
- XM_005622692
- XM_014118939
- XM_014110924
- XM_531642
- XM_005634670
- XM_005624904
- XM_014121321
- XM_005620211
- XM_005616861
- XM_005620209
- XM_005619523
- XM_014106830
- XM_005624905
- XM_005617177
- XM_005625169
- XM_534508
- XM_005634639
- XM_005619519
- XM_014106507
- XM_014110927
- XM_014115376
- XM_005616052
- XM_014119963
- XM_014113373
- XM_547477
- XM_014114751
- XM_005620793
- XM_005639666
- XM_014110922
- XM_014121356
- XM_014109670
- XM_003639305
- XM_014117349
- XM_005624256
- XM_014109052
- XM_014116881
- XM_005639665
- XM_005625123
- XM_014110928
- XM_005618995
- XM_014117169
- XM_014106831
- XM_005640636
- XM_005621788
- XM_535568
- XM_005622307
- XM_014113199
- XM_014110923
- XM_844693
- XM_005632028
- XM_014107905
- XM_005619522
- XM_005639664
- XM_014113718
- XM_005634671
- XM_014106411
- XM_005634672
- XM_005619521
- XM_005621789
- XM_014116934
- XM_014116882
- XM_005621790
- XM_014117170
- XM_014114060
- XM_014110926
- XM_005640634
- XM_005617176
- XM_005629555
- XM_014118937
- XM_014117630
- XM_005629556
- XM_014113721
- XM_005620210
- XM_005640637
- XM_005619520
- XM_014116935
- XM_014121357
- XM_845144
- XM_005619524
- XM_014110070
- XM_005640635
- XM_005621561
- XM_014109777
- XM_005640629
- XM_014107591

microRNA: cfa-miR-665
